Set: TG(18:4(6Z,9Z,12Z,15Z)/15:0/22:6(4Z,7Z,10Z,13Z,16Z,19Z))
Species: Homo sapiens
Database: Harmonizome dataset HMDB Metabolites of Enzymes
Link: http://www.hmdb.ca/metabolites/HMDB55367
Set type: metabolite
Association: protein-metabolite associations by manual literature curation
Measurement: association by literature curation

Genes (34):
APOE, PNLIPRP1, MGLL, PNPLA3, CD36, PNLIP, MOGAT3, APOC3, MOGAT2, CPT1A, PNPLA4, PLB1, LIPG, CPT1B, DGAT2, PNLIPRP2, CETP, APOA1, CEL, APOA5, LIPA, DGAT1, APOA4, LIPF, P4HB,
LIPC, CES1, MTTP, LPL, MOGAT1, APOB, SLC27A1, LIPE, CPT2
